# lysine-acetylated histone binding

Organism: Homo sapiens
Source: miEAA, miRPathDB GO Molecular function mature

microRNAs (3):
- hsa-miR-1180-3p
- hsa-miR-21-5p
- hsa-miR-6730-3p
